Abnormal Centrosome Morphology MP:0030943
Mus musculus, Enrichr library MGI Mammalian Phenotype Level 4 2024

Set type: genes associated with a phenotype
Resource: http://www.informatics.jax.org/

Genes (16):
KIAA0586, Cdc25a, Cdk5rap2, Tmem67, Dido1, Klf14, Cep135, Lats1, Cep250, Cep152, Chordc1, Lats2, Btrc, Gadd45a, Brca1, Cpap
